Uterine Cervical Dysplasia
Rattus norvegicus, Rat Genome Database disease ontology annotations

Abnormal development of immature squamous EPITHELIAL CELLS of the UTERINE CERVIX, a term used to describe premalignant cytological changes in the cervical EPITHELIUM. These atypical cells do not penetrate the epithelial BASEMENT MEMBRANE.

Identifier: DOID:9006096
Synonyms: Cervix Dysplasia
Parent terms: is a pre-malignant neoplasm; is a cervix disease
Child terms with annotated genes: Squamous Intraepithelial Lesions of the Cervix (1)
Evidence codes: ISO sequence orthology

Genes annotated directly (3):
- Mthfr (methylenetetrahydrofolate reductase): ISO from CTD PMID:17303386
- Pou4f1 (POU class 4 homeobox 1): ISO from CTD PMID:20190800
- RT1-Bb (RT1 class II, locus Bb): susceptibility, ISO PMID:16803516

Further genes annotated to more specific terms (1):
- Foxp3 (forkhead box P3)
